# ZNF24 (zinc finger protein 24)

Organism: Homo sapiens
Source: ChEA3 tissue library, circulatory
Content: genes co-expressed with the factor in samples of this tissue

Co-expressed genes (300):
SOCS4, SOS2, PCM1, DPP8, CUL5, PPP4R3B, TASOR, ZNF254, MCPH1, ZZZ3, CASP8AP2, VCPIP1, ZNF644, CREB1, RIF1, MED13, ARFGEF1, CCNT2, PPP1R12A, SLF2, ATE1, ZNF451, XRN1, RANBP2, ZNF507,
RC3H2, TOGARAM1, REST, THUMPD1, SP3, BRWD3, TRAPPC8, ATAD2B, ZNF770, PRKD3, ITSN2, ZNF518A, FRYL, PDS5A, CTDSPL2, BDP1, ZNF354C, SMAD5, TPP2, ZNF776, MORC3, CEP295, RLIM, CASD1, CDK13,
RFX3, ZC3H14, ARID2, CGGBP1, CACUL1, RBAK, TTC21B, SENP6, TRIP11, ZNF84, DNAJB14, VPS54, USP47, LCOR, OPA1, UBR2, CCNT1, SEPSECS, RAPGEF2, BAZ2B, ZNF638, APPL1, PRR14L, WASHC4, ZNF639,
SLK, ZFYVE16, RBM27, PAPOLG, ERBIN, PHF20L1, MATR3, PPP6R3, CHD1, ZMYM2, BCLAF1, TRIM33, TAOK1, ZNF654, ZBTB11, KLHL23, ATRX, ARL5B, SCYL2, MIB1, MTMR9, ZNF292, RICTOR, XIAP, RSF1,
PTPN4, NEMF, CNTLN, ZNF33A, WAPL, CCP110, LTN1, DYRK1A, CAPN7, PCF11, PTAR1, UBE3A, ZNF189, APPBP2, UBR1, ERCC6L2, ARL5A, FMR1, GABPA, RAB8B, BNIP2, PPP4R3A, KTN1, ZBTB10, ATF2,
REV1, CTD-2245F17.3, PIBF1, WDR89, PDS5B, CPSF2, ABCA5, ZNF33B, RPS6KB1, RBM41, ZNF678, POLK, GPATCH2L, ANKRD26, PANK3, NPAT, CHD9, ZDHHC21, KDM5A, CEP85L, BBX, MBTD1, DICER1, HAPSTR1, ZYG11B,
XPO4, DCUN1D1, BRD10, N4BP2, ZHX1, RAPGEF6, SPAST, CCSER2, ROCK2, ESCO1, WRN, SBNO1, DDX3X, ARHGEF12, USP37, UEVLD, RB1CC1, FEM1B, USP33, INO80D, SREK1, SETX, OTUD4, ZC3H11A, UBXN7,
PIK3CA, FYTTD1, FBXL3, DIS3, RANBP17, DENND4C, THOC2, PPIP5K2, VPS13C, FER, RAB3GAP2, CHM, AKAP9, PARGP1, EXOC8, ZNF283, CLASP2, CENPC, C2CD5, GNB4, SMAD4, PPP4R2, ANGEL2, USP25, CEP57,
MAN1A2, CEP112, ICE2, RBM26, CFAP54, ZFP30, ZNF224, NPHP3, ZNF426, RSBN1, ZSCAN12, MED17, DDI2, ZNF252P, LCORL, KIF5B, ZFP14, ZFX, NDUFS1, ZNF813, SF3B1, FAM135A, U2SURP, CRLF3, DDX6,
PHIP, RAP2A, ODR4, MTF2, ZNF518B, AGGF1, MYO9A, KLF12, FNDC3A, RCHY1, CLK4, ZNF652, CMTR2, ZNF107, RHOT1, ZBTB1, ZNF765, NCOR1, DMXL1, PKN2, KANSL1L, ANKRD36B, STAG1, SPOPL, SWT1,
CCDC186, ZNF28, STRN, B3GALNT2, BOD1L1, USP34, HIPK1, ZNF43, LATS1, KIAA1586, PJA2, MAPK8, LNPEP, AFTPH, USP15, ZNF619, ZNF148, CEP97, POLR2M, CPLANE1, BRWD1, DCP2, ASH1L, ZNF140, CEP162,
USP24, NUFIP2, STXBP4, ZNF808, JMJD1C, ZNF12, RABEP1, METTL14, ERCC4, ATL2, SIKE1, TPR, ABRAXAS1, MIER3, KIF27, QKI, NIN, FOXN2, PLEKHA1, LRIG2, DENND4A, PEX1, TOP2B, SKIL, CAMSAP2
